Organism: Rattus norvegicus
Source: miEAA, miRWalk Pathways mature

microRNAs (6):
rno-miR-1-3p rno-miR-144-3p rno-miR-206-3p rno-miR-290 rno-miR-320-3p rno-miR-384-5p

microRNA set: rno04960 Aldosterone regulated sodium reabsorption
